# innate immune response-activating signaling pathway (GO:0002758)

Organism: Mus musculus
Source: miEAA, GO Annotations indirect mature

microRNAs (13):
- mmu-let-7e-5p
- mmu-miR-182-5p
- mmu-miR-1b-5p
- mmu-miR-203-3p
- mmu-miR-27a-3p
- mmu-miR-3097-5p
- mmu-miR-425-5p
- mmu-miR-466b-3p
- mmu-miR-466c-3p
- mmu-miR-466f-3p
- mmu-miR-466m-3p
- mmu-miR-466o-3p
- mmu-miR-466p-3p
